# VUM precursor

Organism: Drosophila melanogaster
Source: FlyBase phenotype annotations (phenotypic class, or the anatomical structure affected)

Midline precursor neuroblast of the ventral nerve cord located posteriorly to MP3 precursor and anteriorly to MNB neuroblast. It divides once, during embryonic development, to give rise to one motorneuron and one interneuron. There are 3 VUM precursors in each segment (MP4-6).

Genes whose perturbation gives this phenotype (1):
- sim (single-minded): sim<7> PMID:3345559; sim<4> PMID:3345559; sim<1> PMID:3345559; 1 more

Identifier: FBbt:00001428
Parent terms: is a embryonic ventral midline neuroblast
